# glutamate-cysteine ligase activity

Organism: Saccharomyces cerevisiae S288C
Source: Gene Ontology annotations
Aspect: molecular function
Evidence codes: IBA biological aspect of ancestor; IDA direct assay; IEA electronic annotation; IMP mutant phenotype; RCA reviewed computational analysis

Catalysis of the reaction: L-cysteine + L-glutamate + ATP = L-gamma-glutamyl-L-cysteine + ADP + 2 H+ + phosphate.

Genes annotated directly (1):
- GSH1 (glutamate--cysteine ligase): enables, IDA PMID:1687097; IMP PMID:2184310; IEA; IBA; 2 more

Identifier: GO:0004357
Parent terms: is a acid-amino acid ligase activity
